Set: inherited metabolic disorder
Species: Homo sapiens
Database: Harmonizome dataset DISEASES Text-mining Gene-Disease Association Evidence Scores
Description: A disease of metabolism that has _material_basis_in enzyme deficiency or accumulation of enzymes or toxins which interfere with normal function due to inhertied enzyme abnormality. (Human Disease Ontology, DOID_655)
Set type: disease
Association: gene-disease associations from automated text-mining of biomedical literature
Measurement: association by text-mining

Genes (1637):
HFE, GBA1, PAH, ATP7A, GLA, ATP7B, TF, IDUA, IDS, GAA, MTHFR, GALT, ARSA, UGT1A1, APOB, CBS, HEXA, HAMP, CP, HMBS, CLN3, FTL, USF1, FTH1, SLC3A1,
HPRT1, G6PC1, TFR2, G6PD, FECH, UGT1A6, GALNS, MMD, ALDH5A1, UROD, INS, PHEX, HJV, GALC, GLB1, NPC1, DHCR7, FAH, ARSB, AGA, NAGLU, SLC7A9, GOT2, LCT, GOT1,
SMPD1, SGSH, HEXB, OTC, MMUT, PYGM, GUSB, CHIT1, GNAS, AGXT, ARSH, BTD, PNPLA3, PTH, MCOLN1, HGD, PPT1, TPP1, PPOX, LPL, SURF1, DNAH8, ALB, GALK1, ABCA1,
CTNS, FGF23, PYGL, CYP27A1, LDLR, NPC2, PYGB, CPOX, CLN6, PMM2, MTR, SLC37A4, SLC40A1, SREBF1, CLN5, MTTP, POLG, MVK, ALPL, ALPP, ALPG, MAN2B1, APOA1, LPA, PCCB,
TFRC, GGT1, CBLIF, SCN4A, MANBA, HLCS, M6PR, QDPR, LAMP2, F5, UGT1A5, CAT, UGT1A4, UROS, UGT1A7, UGT1A10, UGT1A8, SLC35A2, UGT1A9, GALE, F2, SERPINA1, TWNK, APOE, ECM1,
GNPAT, LEP, CTSA, ATOX1, LCAT, COG2, PKM, PSAP, UGT1A3, ASL, GLDC, SOD2, PFKM, GNPTAB, UGCG, GBE1, GCG, SLC39A4, L2HGDH, PEX1, MMACHC, MMAA, PPARG, PCCA, ASAH1,
STX16, SLC34A3, PPARA, ABCC2, FASN, AGL, CRP, CLN8, ALAD, APOC3, PHKA2, PHYH, CACNA1S, PNPLA2, SLC11A2, ALAS1, APOA2, GM2A, SERPINC1, BHMT, PCSK9, GPX1, SLC25A17, GGT2P, GPX5,
GPX4, ABHD5, MEPE, PEX2, CASR, HGSNAT, PC, MFSD8, ABCC8, GNPTG, NPTX2, HEXD, APRT, DECR1, ACP3, PDHA1, ALG6, SLC6A19, PROS1, ASS1, CD79A, LGALS1, PKLR, PREPL, SLC22A5,
SLCO1B1, CYP2E1, MMAB, NAGA, GAMT, SREBF2, TCN2, ETFA, HPD, MTRR, GRHPR, ALAS2, SLC25A4, SCD, PEX6, ABAT, AMPD1, CBL, TNF, IVD, HPR, HMGCR, TAT, PEX12, BCKDHB,
HP, CTSD, NAGS, COMMD1, HAL, KRT18, ABCD1, CDIPT, HEPH, SUMF1, IL6, CYP7A1, NR1H4, PEX16, HSD17B4, RETN, VDR, MPI, CS, CYBRD1, FUCA1, HLA-A, SUCLA2, HAO2, MAT1A,
ACOX1, SCO2, HAO1, TMPRSS6, KCNJ11, ELANE, AFP, D2HGDH, PEX13, NDUFA1, GCDH, MLXIPL, CCL18, SCCPDH, HLA-F, HCG4P11, APOC2, SLC25A15, ACE, PEX26, MGAM, POLG2, SKAP2, SLC26A1, FGF21,
B3GAT2, SUOX, NT5C1A, PHKB, AHCY, ACACA, NPC1L1, PEX3, EMP1, LAMP1, CSN1S1, MMADHC, NDUFS8, DGUOK, NOS3, ABCC4, GNA15, CTH, PHKG2, RBP4, GSR, CPT1A, SUCLG1, B2M, SLC34A1,
PHKA1, F3, CASP3, GNMT, IGF1, GNA11, CCL2, ACADS, HMGCL, SIRT1, GCH1, SCARB1, UGP2, SST, MCCC1, SLC1A5, PLIN1, ADRA1D, FBL, BGLAP, SC5D, NR1I3, LIPE, ARSD, CAMKMT,
PMM1, PIPOX, GAST, SLC17A5, SLC25A13, GNS, AKR1B1, AKT1, SERPINE1, APOA5, INSR, PTS, SLC26A6, SCARB2, MYD88, ADSL, CYP27B1, CD36, CETP, DGAT2, ABCD3, GBA2, HPX, HRAS, F8,
MCOLN3, FBLL1, AHSG, ABCG5, LRPPRC, ABCC3, UGGT1, PGAM2, CUBN, DMP1, TTR, MAG, ADIPOR2, BMP6, VWF, ARSL, TCN1, FUCA2, HLA-B, SPR, ARSG, TFAM, CD4, KL, MCOLN2,
UBE2D1, HMOX1, UCP2, ATP11A, SLC2A2, PLG, PAPSS1, XBP1, NDUFV1, GPI, MGAT4C, SERAC1, PEMT, TMBIM4, ETFDH, PLIN2, GCK, GLUD1, F7, HADHA, COG7, PPM1B, CPS1, DNAJC5, PON1,
CYP2B6, LPIN1, PHYHIP, NEU3, GLS2, ADCY2, COX10, DPYD, SLC35C1, ELOVL1, SLCO1B3, LIPC, PEX14, MPDU1, HADH, DLD, TLR4, ABCG8, PRKAG2, NT5E, ABCB11, PEX10, AUH, JUN, PGK1,
ALDH6A1, CD320, IGF2R, SERPINB1, GYG1, GSTA1, BAAT, ACAA1, MRC1, CD19, DBH, PDHB, CD68, ANGPTL3, CLCN5, GSS, PPM1K, KCNJ2, CYP1A2, GYS1, PNLIP, ACO2, SLC6A8, POMC, GSTA2,
BPGM, OSTM1, GSTA4, SLITRK1, TTPA, SLC30A4, STS, MGAT2, DPAGT1, SPP1, GSTA3, ACADSB, FBP1, CPT2, PEX5, ACADVL, PHGDH, GNE, RRM2B, SLC27A5, MCEE, MTOR, ADIPOR1, SLC39A1, PDHX,
IRS2, FAM20C, NSDHL, SCP2, HLA-C, HOGA1, VCAM1, COX17, TM6SF2, KCNE3, LIPA, IRS1, PUS1, ABCC1, ARG1, SLC7A10, ALG3, PPIG, PPP1R3B, NR1H3, OGDH, CKAP5, TMEM70, COG1, DAXX,
UGT2A3, TACO1, ICAM1, LOX, KCNJ12, ACADM, SAR1B, TIMP1, MARS1, IL1B, PPY, ACAT1, PRTFDC1, ABCD2, PGAM1, MMP9, CD34, COX15, ABO, NDUFAF6, NAMPT, CD5, CTSS, LYPLAL1, SERPIND1,
SLC37A2, FDFT1, TGFB1, C1QBP, ACLY, TK2, FGF1, GCSH, SCO1, GATM, ATF6, ABCG1, CRACR2A, ACOX3, TAP1, VNN2, NCAN, HBA2, GHRH, UGT3A2, PGM1, PLTP, KIF11, NDUFS1, PANK1,
LEPR, GSTZ1, ENGASE, LYZ, SLC35A1, ACHE, BCKDK, ACADL, DGAT1, ESD, SEMA6A, TPH1, CAPN8, NR1I2, ATP4A, DLL1, PNPLA5, EEF1A1P6, FOXO1, AVP, PIK3C2A, ATP12A, SLC37A3, TXN, GANC,
NT5C2, ATP13A2, TYMP, NDUFAF5, RARRES2, AMT, PNPO, SEC23B, NEU1, GANAB, POR, MOGS, HMOX2, TH, PPARGC1A, SDHAF1, UGT2A1, CWF19L1, CHD1L, FABP4, P4HB, CLTRN, INSC, PEX7, HNF1A,
XDH, MPV17, MAPK8, SMPD2, EEF1A1, BCHE, TFEB, THBD, PSPH, DNAJC19, HIBCH, MMP2, PNP, SLC37A1, PCBD1, COPB1, UGT3A1, SULT2B1, HBA1, CANX, SLC27A4, TRH, BCS1L, FABP3, MTERF1,
CLEC4F, CNDP1, SLC27A2, SLC3A2, ATF4, HSD11B2, DPYS, LGSN, MBP, FASTKD2, CD1D, BOLA3, MOCS1, TMEM165, SHPK, GYS2, TRMU, CST3, COMT, MAN1B1, PMVK, ADA, FN1, PTK2B, SHBG,
TDO2, MDH2, TRIM37, CRAT, APOD, CTSB, GCKR, TXNIP, GPIHBP1, CXCL8, PHKG1, HK1, CNR1, VNN1, AKR7A2, DPP4, GCLC, TP53, MDH1, SI, ACTG1, SLC19A3, ATP5PO, GPBAR1, ACP2,
UGT2B4, PIGA, GC, LIG3, USF2, SELP, NDUFAF2, IDH2, TIMM8A, IL1RN, NDUFS2, EIF2AK3, SLC43A2, HNF4A, SORD, NDUFS4, ENPP1, SELE, LAP3, TFPI, SLC13A1, CALCA, HOOK1, ACSF3, INSIG1,
DDIT3, UPB1, SAA1, NPB, MSMO1, CARD17P, CYP21A2, ST6GALNAC1, ACTB, SPTA1, ABCB4, ABCD4, PRODH, TIMP4, RGMB, GHRL, CDAN1, KLHL13, GATB, HMGN4, THUMPD2, BAX, PTCD1, LDLRAP1, NDUFA8,
GAD2, GRB2, GFM1, TYR, SLC10A1, LRP2, G6PC3, MTFMT, PPAT, FADS2, SLC2A1, UGT2B28, COX4I1, CEP104, A4GALT, KLHL17, APOA4, UNG, ATIC, HBB, SERPINA7, GNRH1, IGFBP3, GLP1R, TNFSF13B,
ACSL1, OCLN, CFTR, NDUFS7, EHHADH, NNMT, CAPN5, ALG12, EBP, GLT8D2, FASTKD3, ACER1, ACO1, UGT2B11, PLAT, NOX4, REN, NAGPA, FOS, AASS, UGT2B10, ARSK, OSBPL2, CCL3, UGT2B7,
PARVB, DPM1, UGT2B15, RHD, COL13A1, GPD1, NIPSNAP1, HSD11B1, GAPDH, ARFRP1, DMD, ACACB, SHH, OPLAH, AMACR, COX5A, CALB1, PLA2G1B, RHCE, MCM8, GFAP, SLC7A7, FITM1, DOLPP1, PCMTD2,
C3, CYBA, SP6, CAV1, SLC66A1, MT-ATP8, CD22, OPA3, AQP9, TGM4, SLC5A7, FBN1, CD38, GALNT3, THBS3, STAT3, PDP2, ATP5MC3, BLMH, CLCN1, FAM3A, ACAD8, NR3C1, NDUFAF1, HACL1,
MCCC2, DOCK11, MYDGF, MPO, SHD, MTHFD1, MPIG6B, GOLGA2, LMBRD1, ARHGEF12, ALDH7A1, KNG1, COX7A2L, HMGCS2, GAL3ST1, CREB3L3, CFD, NEO1, SLC25A40, ABCA3, NLRP3, PCK1, TYSND1, TSC22D4, SKA1,
ATP5MC1, CD163, GLS, HBD, CASP9, MC4R, CABIN1, BTK, MGAT1, DNTT, ANXA5, SLC25A37, MRPS7, UMOD, DNASE1L1, MB, GK, GDF15, PTHLH, ADAMTS13, CAPZA2, EIF2S1, FGF19, COQ2, ALDH3A2,
EDEM3, SLC25A2, ALG1, FDX2, CD40LG, CCS, TNFRSF1A, COX11, EDN1, ETFB, F9, LIPT1, DHFR, ABCA4, IGLV7-43, LCN2, CERS4, HYAL1, AMBP, RAC3, PRPS1, TCTA, CIDEC, DYNLL1, CLEC3A,
RAC1, SCN8A, DHX8, NFU1, SLC25A47, CLEC2B, UCP1, PTOV1, PCNA, MAT2A, FADS1, CES1, HBE1, DHX40, HIBADH, XG, MEN1, SLC7A11, ECHS1, ATP5MC2, GLRX5, ACAA2, HLA-E, FDX1, CD80,
C11orf58, NCAM1, CYP4F3, SERPINA12, ALDH4A1, GLUL, COL1A2, KLF6, CD33, ZKSCAN8, SLC39A5, AGPS, DCN, CYP2D7, GPAM, SULT1A4, CASP8, SSR4, ALDH18A1, LIAS, CLEC10A, TBCB, VLDLR, SRY, PSAT1,
IREB2, MME, DOLK, GCHFR, CLCN7, CYP2D6, AOX1, DRD2, BMP2, COASY, IMPA1, ATP11C, COG5, IMMT, FXN, NDUFA12, LARS2, MAL, SLC26A10P, ABCC6, IKBIP, FAM3B, GPD2, ALG5, PTPA,
B4GALT6, VPS18, NRF1, NICN1, TREH, GCNT4, GYG2, CLK2, BCAT1, DDAH1, CHAT, NR0B2, ATP4B, MGP, HSP90AA1, ARL6IP5, PPT2, C1orf159, ZSCAN9, AGPAT3, ATP13A1, RGMA, PABPN1, DNMT1, OSGEPL1,
ANKAR, WDR75, AKAP19, MFSD6, ASNSD1, NEMP2, CD27, SFRP4, SCN3A, CAPRIN2, CFAP20, ELOVL7, SRD5A3, ENO2, UBIAD1, HTN3, PEX19, CLCN3, FGD1, IL18, DHX9, PLXNB3, SLC26A3, HMGA1, MOGAT1,
FRZB, PNO1, SLC13A4, LIPT2, HDHD2, ABCA7, BDH1, CNP, JAK2, CDSN, RNASEH2A, CYP2A6, YY1, FASLG, SHB, MAN2C1, SCAP, SERPINA4, LGALS7, DARS2, PUS3, SDHA, MOCS2, SELENOS, APOC1,
DLAT, CAMP, IL2, SCN2A, NDC1, CYGB, CYP3A4, INSIG2, ITIH4, FABP2, SLC16A1, GPT, MRPL43, FURIN, OXCT1, SP1, MAP9, DYM, PRKAG3, ITGAM, NDUFA5, SRSF5, GCNT1, PAX5, RXRG,
BDNF, CCDC62, TSPO, H1-6, MMP1, CYP4F2, NPS, PER2, NIPSNAP3A, LAMP5, LYPLA2, SLC6A7, ARMC9, RBM4, ADH1A, MLYCD, ABCB1, SHMT1, B4GALNT1, FASTKD1, ZDHHC12, PCSK7, IGHV3-74, F10, ABHD14A,
KIR2DL3, COG8, LARS1, INTS8, IGF2, H3-7, CHPF, DUOX1, PLIN4, CBLN1, AGT, FBXL4, GIP, NDUFB3, H3-3B, H3-3A, NDUFA2, PTPRB, TDH, MBTPS1, TECR, PVALB, ADGRE2, DAO, FRRS1L,
LINC02914, MTRFR, ERN1, ST6GAL2, OAT, MKNK1, MRPS16, COX19, MTRF1, SNX4, PLEKHG1, MTRF1L, APPL1, EDA, COL1A1, NEUROD1, GPHN, SULT1C4, DUOX2, PRPS2, DIRC1, EN1, PLPPR4, NPHS2, FOXA2,
ZNF202, EPM2A, NCALD, KLF4, SYP, FANK1, NDUFB7, RAB9A, ELOVL3, DBT, OSBPL10, SPG7, CD52, SLC25A26, COPS8, PZP, ECI1, RGN, BCAT2, DYNLRB1, IDI1, SH3GLB2, AARS2, COL4A1, SLC10A2,
LATS1, PON2, TJP1, ATCAY, MID1, SACS, ENO3, CUTA, MYO5A, TALDO1, INTS5, ASPA, LAMA2, GAN, SLC75A1, APTX, RBCK1, NHLRC1, ATP1A2, GZMM, TMPRSS13, GCNT2, TAFAZZIN, IDH1, PFKP,
PTGDS, FA2H, SNCB, ABCC12, CYP11A1, MYH7, RPGR, NR0B1, DCAF17, PPA1, P4HTM, MS4A4E, AIF1, NADK, CNDP2, PROC, KRT12, PTPRZ1, MYH6, ABCB7, ALDH1B1, NSUN2, RPTOR, SLC25A1, NPRL3,
FTCD, AKR1D1, ACP1, LMF1, COG4, NR3C2, CHST6, PRMT6, PRKAA2, NACC1, BRF1, PRKAR1A, PEPD, GLTP, HDAC4, ACAD9, ENC1, TSPAN7, RPS19, SLC25A20, GAD1, BTNL9, UGT2B17, CNBP, NIPSNAP3B,
NECAB2, GALK2, CEL, ABCA12, ATP1A3, PLEKHN1, GRINA, KRT84, NFASC, SULT1A1, CAV2, TIMM13, ADH5, GNGT1, DYNLT3, UGT8, ABCC11, KCTD10, SORT1, DHRS9, STK25, SRSF4, CLCNKB, PSMA7, ACER2,
ALDH9A1, PXT1, GABBR1, ITGAE, ILF3, FARP2, ZFP64, ASMT, ALDH2, CTRB1, ATP2A1, PLA2G7, KCNN2, SCAMP1, BLOC1S5, PRTN3, TPM1, FFAR1, KRT3, KCNN1, CYP8B1, KIF21A, DHCR24, PCP2, BBS2,
ETV2, KCNE4, SRSF7, THOP1, PRAMEF20, MS4A6A, SLCO1A2, ABCB10, RYR1, HSD3B1, CTSH, TGM5, TEAD2, ASB2, DBI, CSAD, GDI2, SLC7A5P2, PLA2G15, SCAMP3, ABCA13, PANK2, ARHGEF18, CBX1, AK1,
NGDN, ATP5PD, HSD17B6, CRTAP, RBPMS, ANO3, ATP6AP1, SHMT2, OSBPL9, PGAM5, PATZ1, FBXO44, SYNC, SLC25A38, MATR3, TMEM163, SLC27A1, ACOX2, FBP2, KIR2DL1, MMP12, EIF2AK1, AMPD3, PAM, CYP1A1,
NDUFS6, ATP5F1E, CYP4A11, SLC6A20, PLA2G6, GNAL, ABCA2, SH3BP4, TIMM23, GPRIN2, NDUFA10, HSPD1, ALDH1L1, CYP4A22, ADGRL3, CIZ1, FADS3, F11R, ACE2, C5AR2, GHR, SLC25A29, PMF1, MVD, PDE4D,
ADK, CERS5, CSPG5, THAP1, PIGZ, SRPK3, NGLY1, ERCC8, CD5L, SRP54, NEU2, HLA-G, GPR183, CARM1, SLPI, NDUFB11, XKR6, SMPDL3B, PRDM8, FKTN, LINC00207, NTHL1, GCOM1, TP63, TMEM245,
APOF, CSTB, MARCKS, KDELR1, TRAF3, GML, UBE3B, KCNE5, CTSF, AADAC, MTX1, SLC33A1, OPALIN, SPINK5, SCN1B, UMPS, HAS1, IGHV3-64, CST7, SGPL1, CHID1, RMND1, IARS2, NEFM, RAB28,
PDCD11, IGHV3-13, TTC19, CRLS1, AGK, GYPA, CHRD, SLC30A5, NDUFA9, MYBPC3, PAX2, PRAMEF9, COPA, GRN, TST, MARS2, ADORA2A, APOC4, ZDHHC15, VPS13A, MINK1, UBR5, THTPA, CARS1, NLRP12,
CD79B, SERPINA13P, TSFM, CCDC40, SYN1, RUBCN, SDHAF2, LY96, CROT, GLOD4, HRG, GABPA, IGBP1, ELN, ALG11, SIRT3, TMPO, LDB3, SRR, CRNN, SPAM1, IGHV3-9, GRB10, MID1IP1, NDUFB6,
GPANK1, SPTB, CDC37L1, ALG8, B3GLCT, U2AF2, SLIRP, ADORA2B, SLC28A1, SDS, LGALS7B, SLC31A1, XK, TMLHE, NEIL2, C19orf12, SLC4A3, PLIN3, GPR65, NOL9, NDUFAB1, HSD17B13, KCNQ5, DSCR8, PCYOX1,
FABP1, GPAA1, LEMD3, COQ9, DDX21, TGOLN2, NUS1, ATP2B3, SETX, STARD4, LIN9, IGHV3-7, PNPLA6, MFF, HSD17B1P1, GDF9, PTF1A, PLBD2, SLC22A2, RPS3A, DRD5, PLP1, LCP1, TBK1, IGLV2-14,
PRKAB1, PPARGC1B, MCM6, TPCN2, VPS11, UNK, CARD14, ATP6V0D2, CASQ2, KRT1, SPIC, MRI1, AVPR2, AP3S1, ATG13, LPCAT2, CTRL, SAMM50, IGLV1-51, SDHC, COXFA4, TGIF1, GABRE, HCFC1, ALDH1A1,
CHPF2, CASQ1, IDH3G, CHRNG, APOBEC3G, CD70, SLC38A8, CAV3, MGMT, DDO, FIGLA, CNR2, PRPS1L1, ARHGAP21, UBXN1, GAPT, SLC29A2, MIR130B, SIRT4, SLC4A11, GPR35, PPEF1, SOCS3, NRK, IFNE,
PLIN5, SYVN1, CDS1, TAAR8, ACER3, MBD4, ABCG2, CERS6, TYMS, SLC7A14, SGTA, ATP2B2, VIL1, SLC20A1, TMPRSS15, COPZ1, DMPK, MED4, MOGAT3, PLCXD1, ARL1, ZNF197, BTNL2, SLC20A2, BCL11B,
STARD8, COL8A2, PGAP2, UBE2G1, NLRP6, SLC35G5, NARS1, TSKU, GRIN2B, CAD, OPA1, FKBP14, TPMT, IGHV1-2, NDP, ZDHHC13, SIRT7, FITM2, DTNA, HLA-DPB1, ABHD6, TPH2, IL36R, KYNU, MKLN1,
CMKLR1, TPM3, ADRB3, NEIL1, MSR1, SNU13, SLC7A5, MLX, FAM3D, EPHX1, KCNJ8, F12
